GO term: anisotropic cell growth
Species: Arabidopsis thaliana
Database: Gene Ontology annotations
Description: The process in which a cell irreversibly increases in size in one or more axes, where the growth rate varies according to the direction of growth. Growth may be limited to a particular axis, axes, or to particular locations on the surface of the cell.
Identifier: GO:0051211
Synonyms: non-isotropic cell growth
Parent terms: is a cell growth
Aspect: biological process
Evidence codes: IEA electronic annotation; IGI genetic interaction; IMP mutant phenotype

Genes annotated directly (14):
- AT2G40070 (flocculation FLO11-like protein): acts upstream of or within, IGI with AT1G27850 PMID:31601644
- SPR1 (spiral1): acts upstream of or within, IMP PMID:15155883
- SPK1 (guanyl-nucleotide exchange factors;GTPase binding;GTP binding protein): acts upstream of or within negative effect, IMP PMID:31623377
- QKY (C2 calcium/lipid-binding plant phosphoribosyltransferase family protein): acts upstream of or within, IMP PMID:24173806
- IQD5 (IQ-domain 5): involved in, IMP PMID:30407556
- AT4G18570 (Tetratricopeptide repeat (TPR)-like superfamily protein): acts upstream of or within, IMP PMID:35975703 | acts upstream of or within negative effect, IMP PMID:31198941; IMP PMID:31623377
- CSI1 (binding protein): acts upstream of or within, IMP PMID:7743935 | involved in, IMP PMID:20616083; IMP PMID:21150290; IEA
- ROP2 (RHO-related protein from plants 2): acts upstream of or within negative effect, IMP PMID:31623377
- AT1G27850 (RUN/FYVE domain protein): acts upstream of or within, IGI with AT1G27850 PMID:31601644; IGI with AT2G40070 PMID:31601644
- AT3G09000 (proline-rich family protein): acts upstream of or within, IGI with AT1G27850 PMID:31601644; IGI with AT1G27850, AT2G40070 PMID:31601644
- AT1G44120 (CELLULOSE SYNTHASE INTERACTIVE 2): involved in, IEA
- ERH3 (P-loop containing nucleoside triphosphate hydrolases superfamily protein): acts upstream of or within, IMP PMID:35975703
- RAC3 (RAC-like 3): acts upstream of or within negative effect, IMP PMID:31623377
- AT1G77460 (CELLULOSE SYNTHASE INTERACTIVE 3): involved in, IEA
